arylformamidase activity
Bos taurus, Gene Ontology annotations

Catalysis of the reaction: N-formyl-L-kynurenine + H2O = formate + L-kynurenine.

Identifier: GO:0004061
Parent terms: is a hydrolase activity, acting on carbon-nitrogen (but not peptide) bonds, in linear amides
Aspect: molecular function
Evidence codes: IEA electronic annotation

Genes annotated directly (1):
- AFMID (arylformamidase): enables, IEA
